microRNA set: NONHSAG012556
Species: Homo sapiens
Database: miEAA, NPInter mature

microRNAs (18):
- hsa-miR-125b-5p
- hsa-miR-136-3p
- hsa-miR-151a-3p
- hsa-miR-92b-3p
- hsa-miR-208a-3p
- hsa-miR-4676-3p
- hsa-miR-367-3p
- hsa-miR-363-5p
- hsa-miR-6893-3p
- hsa-miR-205-5p
- hsa-miR-208b-3p
- hsa-miR-370-3p
- hsa-miR-25-3p
- hsa-miR-92a-1-5p
- hsa-miR-499a-3p
- hsa-miR-892c-3p
- hsa-miR-125a-3p
- hsa-miR-324-3p
